ABalpaa
Caenorhabditis elegans, Alliance of Genome Resources curated wild-type expression

embryonic cell

Identifier: WBbt:0006338
Parent terms: is a embryonic cell

Genes expressed here (3):
- pes-1 (Forkhead box protein pes-1): (Nematoda Life Stage, in situ reporter) PMID:8162851
- egl-18 (Putative transcription factor egl-18): (Nematoda Life Stage, in situ reporter) PMID:11532911
- elt-6 (Transcription factor elt-6): (Nematoda Life Stage, in situ reporter) PMID:11532911
